Organism: Homo sapiens
Source: miEAA, miRPathDB Reactome mature

microRNAs (17):
- hsa-miR-3143
- hsa-miR-499b-3p
- hsa-miR-376c-5p
- hsa-miR-543
- hsa-miR-200c-3p
- hsa-miR-8056
- hsa-miR-200b-3p
- hsa-miR-140-5p
- hsa-miR-9-3p
- hsa-miR-223-3p
- hsa-miR-376b-5p
- hsa-miR-499a-3p
- hsa-miR-4693-5p
- hsa-miR-92a-3p
- hsa-miR-3691-5p
- hsa-miR-30a-3p
- hsa-miR-429

microRNA set: NOTCH3 Intracellular Domain Regulates Transcription
